Organism: Macaca mulatta
Source: Gene Ontology annotations
Aspect: biological process
Evidence codes: IBA biological aspect of ancestor; IEA electronic annotation; ISS sequence or structural similarity

Genes annotated directly (2):
- CHI3L1 (chitinase 3 like 1): involved in, IEA; ISS
- MAPK8 (mitogen-activated protein kinase 8): involved in, IBA

Genes annotated directly: involved in, IEA (11):
- PTGER4 (prostaglandin E receptor 4)
- GRIN2B (glutamate ionotropic receptor NMDA type subunit 2B)
- ATR (ATR serine/threonine kinase)
- SCEL (sciellin)
- BDKRB2 (bradykinin receptor B2)
- TUBA4A (tubulin alpha 4a)
- SOST (sclerostin)
- PPL (periplakin)
- BDKRB1 (bradykinin receptor B1)
- FBN1 (fibrillin 1)
- KCNK4 (potassium two pore domain channel subfamily K member 4)

Further genes annotated to more specific terms (86):
- PIEZO2 (piezo type mechanosensitive ion channel component 2)
- TLR8 (toll like receptor 8)
- HPN (hepsin)
- TMC1 (transmembrane channel like 1)
- CASP5 (caspase 5)
- WHRN (whirlin)
- NRXN2 (neurexin 2)
- SCN10A (sodium voltage-gated channel alpha subunit 10)
- PKD2 (polycystin 2, transient receptor potential cation channel)
- HUS1 (HUS1 checkpoint clamp component)
- MYD88 (MYD88 innate immune signal transduction adaptor)
- NFKB1 (nuclear factor kappa B subunit 1)
- TLR7 (toll like receptor 7)
- CSRP3 (cysteine and glycine rich protein 3)
- OTOF (otoferlin)
- BAD (BCL2 associated agonist of cell death)
- PECAM1 (platelet and endothelial cell adhesion molecule 1)
- CHRNA9 (cholinergic receptor nicotinic alpha 9 subunit)
- TEK (TEK receptor tyrosine kinase)
- TNFRSF10A (TNF receptor superfamily member 10a)
- PKD2L1 (polycystin 2 like 1, transient receptor potential cation channel)
- TMEM150C (transmembrane protein 150C)
- CAV3 (caveolin 3)
- CNTNAP2 (contactin associated protein 2)
- IRF1 (interferon regulatory factor 1)
- TMC2 (transmembrane channel like 2)
- PKD1L3 (polycystin 1 like 3, transient receptor potential channel interacting)
- SOX9 (SRY-box transcription factor 9)
- CASP2 (caspase 2)
- KIT (KIT proto-oncogene, receptor tyrosine kinase)
- CD40 (CD40 molecule)
- TLR5 (toll like receptor 5)
- TLR4 (toll like receptor 4)
- JUP (junction plakoglobin)
- CRADD (CASP2 and RIPK1 domain containing adaptor with death domain)
- STRA6 (signaling receptor and transporter of retinol STRA6)
- TNFSF14 (TNF superfamily member 14)
- SCN11A (sodium voltage-gated channel alpha subunit 11)
- TIFAB (TIFA inhibitor)
- MAPK3 (mitogen-activated protein kinase 3)
- ATP8A2 (ATPase phospholipid transporting 8A2)
- PLEC (plectin)
- TNFRSF10B (TNF receptor superfamily member 10b)
- SCN1A (sodium voltage-gated channel alpha subunit 1)
- TMEM87A (transmembrane protein 87A)
- UCN (urocortin)
- SLC8A1 (solute carrier family 8 member A1)
- PTN (pleiotrophin)
- MAP3K14 (mitogen-activated protein kinase kinase kinase 14)
- TRPA1 (transient receptor potential cation channel subfamily A member 1)
- ATOH7 (atonal bHLH transcription factor 7)
- LTBR (lymphotoxin beta receptor)
- NRXN1 (neurexin 1)
- TNFRSF8 (TNF receptor superfamily member 8)
- HTT (huntingtin)
- ANKRD1 (ankyrin repeat domain 1)
- SCN9A (sodium voltage-gated channel alpha subunit 9)
- LHFPL5 (LHFPL tetraspan subfamily member 5)
- TNFRSF1A (TNF receptor superfamily member 1A)
- BCL10 (BCL10 immune signaling adaptor)
- MDK (midkine)
- MAP3K2 (mitogen-activated protein kinase kinase kinase 2)
- GADD45A (growth arrest and DNA damage inducible alpha)
- GSN (gelsolin)
- USP53 (ubiquitin specific peptidase 53)
- PTPRQ (protein tyrosine phosphatase receptor type Q)
- FADD (Fas associated via death domain)
- NEUROG1 (neurogenin 1)
- PDE2A3
- PIK3CA (phosphatidylinositol-4,5-bisphosphate 3-kinase catalytic subunit alpha)
- KCNA1 (potassium voltage-gated channel subfamily A member 1)
- MAP2K4 (mitogen-activated protein kinase kinase 4)
- MAP3K1 (mitogen-activated protein kinase kinase kinase 1)
- RYR2 (ryanodine receptor 2)
- F11R (F11 receptor)
- SLC9A1 (solute carrier family 9 member A1)
- COL1A1 (collagen type I alpha 1 chain)
- CHRNA10 (cholinergic receptor nicotinic alpha 10 subunit)
- CASP8 (caspase 8)
- IL1B (interleukin 1 beta)
- PIEZO1 (piezo type mechanosensitive ion channel component 1)
- TLR3 (toll like receptor 3)
- COL11A1 (collagen type XI alpha 1 chain)
- PKDREJ (polycystin family receptor for egg jelly)
- KCNQ1 (potassium voltage-gated channel subfamily Q member 1)
- CTNNB1 (catenin beta 1)

GO term: response to mechanical stimulus
Any process that results in a change in state or activity of a cell or an organism (in terms of movement, secretion, enzyme production, gene expression, etc.) as a result of a mechanical stimulus.
Identifier: GO:0009612
Synonyms: mechanical stimulus response
Parent terms: is a response to external stimulus; is a response to abiotic stimulus
Child terms with annotated genes: mechanosensory behavior (7); response to auditory stimulus (17); response to muscle stretch (8); detection of mechanical stimulus (29); cellular response to mechanical stimulus (43); response to ultrasound (1)
